# acute salpingitis

Organism: Homo sapiens
Source: Harmonizome dataset DISEASES Text-mining Gene-Disease Association Evidence Scores
Set type: disease
Association: gene-disease associations from automated text-mining of biomedical literature
Measurement: association by text-mining

Genes (14):
- C8G (complement C8 gamma chain)
- HRK (harakiri, BCL2 interacting protein)
- BLK (BLK proto-oncogene, Src family tyrosine kinase)
- BAK1 (BCL2 antagonist/killer 1)
- CLEC2A (C-type lectin domain family 2 member A)
- PHF1 (PHD finger protein 1)
- CTSA (cathepsin A)
- TNFRSF1A (TNF receptor superfamily member 1A)
- CD79A (CD79a molecule)
- CXCL13 (C-X-C motif chemokine ligand 13)
- TNFRSF1B (TNF receptor superfamily member 1B)
- TNF (tumor necrosis factor)
- APP (amyloid beta precursor protein)
- LYZ (lysozyme)
